# PID_THROMBIN_PAR4_PATHWAY

Organism: Rattus norvegicus
Source: MSigDB C2, Enrichment Map gene sets
Note: members projected from human orthologs

Genes (12):
Gna14 F2 F2rl2 Gna13 Myl2 Gnb1 Gnaq Rhoa Gna15 Gna11 Rock2 Plcb2
